# erythrocyte maturation

Organism: Danio rerio
Source: FishEnrichr library Phenotype GeneRIF
Set type: genes linked to the term through PubMed papers that mention both

Genes (9):
arhgef3, bdh2, dre-mir-451a, eif1axb, gata2a, meis1b, ptpn9a, stat3, vap
